Organism: Homo sapiens
Source: Enrichr library TargetScan microRNA 2017
Set type: predicted targets of a microRNA
Resource: http://www.targetscan.org/

Genes (550):
ABCB8, ABCC5, ABCG1, ABL2, ACOT7, ACOX3, ACSS3, ACVR2B, ADAMTS16, ADAMTS6, ADAMTSL1, ADCY1, ADCY9, ADIPOR2, ADO, ADPRS, ADRA1B, ADRB2, AKIRIN2, AKT2, AKT3, ALPG, ANKFY1, ANKRD52, ANP32A,
APOL1, ARGFX, ARHGAP28, ARPC4, ARPC4-TTLL3, ARRB1, ASB1, ASXL1, ATG13, ATG7, ATM, ATP6V0E2, ATXN1L, ATXN7, BACC1, BCAT1, BCL2L11, BCL2L15, BCL7A, BCORL1, BHLHE40, BMP8B, BRD9, BRI3, C11orf87,
C15orf62, C17orf107, C19orf44, C19orf47, C1orf122, C22orf23, C22orf39, CACNA1B, CACNG2, CACNG4, CACNG6, CALML3, CAMK1D, CAMK2A, CAMK2B, CAMK2G, CAMKK2, CARNS1, CAV3, CBARP, CBX7, CCDC152, CCDC174, CCDC32, CCDC92,
CCDC93, CCNT2, CD2, CD209, CD274, CD99L2, CDA, CDC123, CDK5RAP2, CDON, CDS2, CENPH, CENPO, CFD, CHD5, CHMP6, CHRNA2, CISD1, CLCF1, CLCN6, CLIC5, CLMN, COL4A2, COLGALT2, COX19,
COX7A2, CPSF4, CREM, CRK, CRTC3, CSAD, CTDSP2, CTIF, CTNNBIP1, CTPS1, CTSE, CTSS, CUL5, CXADR, CXCL12, CYBC1, CYTH1, CYTH2, DCAF10, DCLK2, DGCR2, DHRS3, DISC1, DKK3, DLG2,
DLGAP1, DLL1, DLX1, DNAJB12, DNAJC11, DNAJC18, DNAJC3, DNAL4, DNMT3A, DOCK9, DPH3, DPP9, DPYSL2, DTNA, DUSP4, ECE1, EDARADD, EDN3, EFHD2, EIF3B, ELAVL3, ELK4, ELL, EMC3, EMCN,
ENTREP2, EPAS1, EPB41L4A, EPB41L4B, EPN2, ERC1, ESRRA, EVC, FAAP100, FAM3A, FBXL16, FGF9, FGFR2, FOXE1, FOXK2, FOXL2NB, FOXP1, FOXRED2, FRMD1, FRY, FUT4, GAA, GALNT10, GALNT4, GATAD2A,
GEMIN4, GFAP, GID8, GIPC3, GLG1, GNL3L, GPR15LG, GPR39, GPR65, GPT2, GRAMD4, GRHL2, GRPEL1, GSK3B, GTF2H5, GTF2IRD2, GTF2IRD2B, GYPC, HAPLN4, HCFC1, HES2, HIC2, HIPK2, HNF1A, HOMEZ,
HOOK3, HOXA3, HOXB13, HS6ST2, HSPA12A, HTT, IGDCC4, IGF2BP2, IGFBP2, IGFBP5, IGSF11, IKBKB, IL10RB, IL17D, IL18RAP, IMPA1, ING5, INHBB, INHBE, IPMK, IRS2, IRX2, ISG15, ITGA11, ITGA9,
ITGB1, ITPRIPL2, IVD, JMJD6, JRK, JUP, KAZN, KBTBD12, KCNAB2, KCNC1, KCNN3, KCTD10, KCTD2, KIAA0319, KIAA0930, KIAA1191, KIF1C, KIF2C, KLC2, KLHL29, KRIT1, KRTAP2-1, L2HGDH, LBH, LCP2,
LEP, LGALSL, LHFPL2, LINGO4, LMTK2, LONP1, LONP2, LOXL2, LOXL3, LPIN2, LRP2BP, LRRC20, LRRC32, LRRC56, LRRC73, LSM4, LSM7, LSS, LYNX1, MAFG, MAN2B2, MAPK7, MBD2, MCF2L, MED29,
MEGF6, MEGF9, MEX3A, MFAP4, MFSD1, MGRN1, MICAL3, MLLT10, MPC2, MPPED1, MROH6, MRPL4, MRPL49, MSL3, MTF1, MTG2, MTR, MTRNR2L1, MTRNR2L10, MTRNR2L6, MTRNR2L8, MTRNR2L9, MTSS2, MVB12B, MVK,
MXD1, MXD4, MYO5A, MYOF, NACC2, NANOG, NAT14, NCAM1, NCLN, NDOR1, NFATC1, NFX1, NFYA, NHSL3, NIBAN2, NICN1, NIPAL4, NPHP4, NQO1, NR2E3, NRIP2, NRK, NSFL1C, NSL1, NTN1,
NTN5, NUBP1, NUTM2D, OLIG1, OPN4, OPTN, ORAI2, PABPC1, PABPC3, PACSIN1, PALM2AKAP2, PANX2, PARVA, PATE3, PAX6, PDAP1, PDE4C, PDE4D, PDE6A, PDHA1, PDIK1L, PDSS2, PDXK, PEAK1, PECAM1,
PGCKA1, PHF21B, PHOX2B, PIK3R3, PIP5K1C, PKNOX2, PLAC4, PLEKHG5, PLXNA2, PLXNA4, PLXNB3, PNPLA2, PNPLA5, POC1B-GALNT4, POFUT1, POFUT3, POLR1D, POLR2F, POSTN, POTEM, POU2F2, POU4F1, PPARA, PPP1R12B, PPP2R2D,
PRDM12, PRELP, PRKAG2, PROZ, PRR11, PRR18, PRRT1, PRRT2, PRTG, PRXL2B, PSAPL1, PTMA, RAB14, RAB22A, RAB26, RAB6B, RAC1, RAP2C, RAPGEF6, RCC1L, RCN2, RECQL5, RFLNA, RFLNB, RFNG,
RGS14, RHOBTB1, RHOV, RHPN1, RILP, RIMS4, RNF166, RNF207, RNF213, RNF220, RNF40, RNF44, RPH3AL, RUSC1-AS1, RXRA, S100A13, SAMD4A, SAPCD2, SBK1, SCRN1, SCUBE1, SEC14L1, SEC61A2, SERTAD2, SET,
SETD5, SF3B3, SFMBT2, SFTPA2, SH2D4B, SH3GLB2, SHISAL1, SIM2, SIPA1L3, SLC11A2, SLC14A1, SLC19A3, SLC22A13, SLC24A2, SLC25A34, SLC25A4, SLC25A44, SLC26A1, SLC27A4, SLC2A4RG, SLC30A3, SLC30A7, SLC37A3, SLC5A1, SLC7A1,
SMG1, SMIM12, SMO, SMOC2, SMYD4, SNX1, SORL1, SOX11, SOX9, SPATA13, SPATA2L, SPECC1L, SRCIN1, ST8SIA1, STAG3L1, STARD3, STARD7, STAT5A, SUZ12, SYT15, TAS2R16, TATDN2, TBC1D15, TBC1D22B, TCOF1,
TENM1, TENT5B, TGOLN2, TLCD5, TMCC2, TMEM120B, TMEM156, TMEM184A, TMEM192, TMEM231, TMEM240, TMEM40, TMOD1, TNPO2, TNRC6C, TNXB, TOR1B, TP53I13, TP73, TPCN2, TRAM2, TRIM68, TRIM7, TRPM2, TSC1,
TSNARE1, TSPAN3, TSPAN5, TTLL3, TTLL6, TWF1, UAP1L1, UBAC2, UBE2L3, UBXN10, ULK1, UPF1, USP2, VAPB, VAX2, VEGFA, VHL, VIPR2, VLDLR, VOPP1, VPS53, VSIR, VSTM2B, VWA1, WDR59,
WNK3, WTIP, YIPF2, ZBTB46, ZBTB7A, ZCCHC14, ZCCHC24, ZDHHC1, ZDHHC3, ZFP36L2, ZHX3, ZNF16, ZNF471, ZNF490, ZNF500, ZNF507, ZNF526, ZNF527, ZNF557, ZNF667, ZNF710, ZNF716, ZNRF1, ZSCAN22, ZYX

Gene list: hsa-miR-423-3p
